# L-fucose mutarotase activity

Organism: Homo sapiens
Source: Gene Ontology annotations
Aspect: molecular function
Evidence codes: EXP inferred from experiment; IEA electronic annotation; ISS sequence or structural similarity

Catalysis of the reaction: alpha-L-fucose = beta-L-fucose.

Genes annotated directly (1):
- FUOM (fucose mutarotase): enables, EXP PMID:17602138; IEA; ISS

Identifier: GO:0036373
Parent terms: is a racemase and epimerase activity, acting on carbohydrates and derivatives
